Organism: Drosophila melanogaster
Source: Gene Ontology annotations
Aspect: biological process
Further genes annotated only to more specific terms: 302
Evidence codes: IBA biological aspect of ancestor; IEA electronic annotation; IGI genetic interaction; IMP mutant phenotype

Genes annotated directly (3):
- Remo (Remoulade): involved in, IEA; IBA
- Pdk1 (Phosphoinositide-dependent kinase 1): involved in, IGI with Pi3K92E PMID:11344272
- Snmp1 (Sensory neuron membrane protein 1): involved in, IMP PMID:18653762

Genes annotated directly: involved in, IEA (31):
Cbl, Cirl, Dh31-R, Dh44-R1, Dh44-R2, fz, fz2, fz3, fz4, hec, Ktch, Mayo, Mkk4, mth, mthl1, mthl10, mthl11, mthl12, mthl13, mthl15, mthl2, mthl3, mthl4, mthl5, mthl6,
mthl7, Pdfr, Ser, smo, stan, Stat92E

Genes annotated directly: involved in, IBA (6):
- Traf4 (TNF-receptor-associated factor 4)
- spi (spitz)
- Krn (Keren)
- rl (rolled)
- grk (gurken)
- Gpa2 (Glycoprotein hormone alpha 2)

GO term: cell surface receptor signaling pathway
The series of molecular signals initiated by an extracellular ligand binding to a receptor located on the cell surface. The pathway ends with regulation of a downstream cellular process, e.g. transcription.
Identifier: GO:0007166
Synonyms: cell surface receptor linked signal transduction; cell surface receptor linked signaling pathway; cell surface receptor linked signalling pathway
Parent terms: is a signal transduction
Child terms with annotated genes: immune response-regulating cell surface receptor signaling pathway (6); enzyme-linked receptor protein signaling pathway (145); glutamate receptor signaling pathway (16); Notch signaling pathway (29); smoothened signaling pathway (9); integrin-mediated signaling pathway (11); Toll signaling pathway (12); Wnt signaling pathway (32); cytokine-mediated signaling pathway (23); lipopolysaccharide-mediated signaling pathway (3); Roundabout signaling pathway (4); purinergic nucleotide receptor signaling pathway (1); netrin-activated signaling pathway (3); collagen-activated signaling pathway (1); neurotrophin signaling pathway (5); semaphorin-plexin signaling pathway (7); extrinsic apoptotic signaling pathway (1); cell surface receptor signaling pathway via STAT (7); chemical synaptic transmission, postsynaptic (22)
